GO term: peroxisome proliferator activated receptor signaling pathway
Species: Rattus norvegicus
Database: Gene Ontology annotations
Description: A nuclear receptor-mediated signaling pathway initiated by a ligand binding to an intracellular peroxisome proliferator activated receptor (alpha, beta or gamma) of the nuclear receptor protein family, and ending with regulation of a downstream cellular process, e.g. transcription.
Identifier: GO:0035357
Synonyms: peroxisome proliferator activated receptor signalling pathway; peroxisome proliferator-activated receptor signaling pathway; PPAR signaling pathway
Parent terms: is a nuclear receptor-mediated signaling pathway
Aspect: biological process
Evidence codes: IBA biological aspect of ancestor; IEA electronic annotation; ISO sequence orthology; ISS sequence or structural similarity

Genes annotated directly (9):
- Actn4 (actinin alpha 4): involved in, ISS; ISO
- Aloxe3 (arachidonate epidermal lipoxygenase 3): involved in, ISS; IEA; ISO
- Fam120b (family with sequence similarity 120 member B): acts upstream of or within, ISO | involved in, IBA
- Hmga1 (high mobility group AT-hook 1): acts upstream of or within, ISO
- Med1 (mediator complex subunit 1): acts upstream of or within, ISO
- Pdk3 (pyruvate dehydrogenase kinase 3): involved in, ISO
- Ppara (peroxisome proliferator activated receptor alpha): involved in, ISS; IEA; ISO
- Pparg (peroxisome proliferator-activated receptor gamma): acts upstream of or within, ISO | involved in, ISS; ISO
- Rxra (retinoid X receptor alpha): involved in, ISO
